Organism: Mus musculus
Source: miEAA, GO Annotations indirect mature

microRNAs (12):
mmu-miR-130a-3p, mmu-miR-130b-3p, mmu-miR-17-5p, mmu-miR-186-5p, mmu-miR-26a-5p, mmu-miR-301a-3p, mmu-miR-301b-3p, mmu-miR-3103-3p, mmu-miR-344d-3p, mmu-miR-344e-3p, mmu-miR-410-3p, mmu-miR-721

microRNA set: autophagy of peroxisome (GO:0030242)
